# Deafness X-linked 2

Organism: Homo sapiens
Source: Enrichr library Rare Diseases GeneRIF Gene Lists
Set type: genes associated with a disease
Resource: https://www.ncbi.nlm.nih.gov/gene/about-generif

Genes (20):
ABCD1, AMMECR1, BCAP31, BCL6, BCOR, CACNA1F, CASK, COL4A5, COL4A6, GLA, GPRASP2, HUWE1, POU3F4, POU4F1, PRPS1, RAB40AL, SLC6A8, SMPX, STRC, TIMM8A
